Splat_358, allen brain
Homo sapiens, Human Reference Atlas ASCT+B tables

Located in: midbrain (mesencephalon)
Organ: allen brain
References: Siletti, Kimberly et al. 2022. "Transcriptomic diversity of cell types across the adult human brain." bioRxiv. https://doi.org/10.1101/2022.10.12.511898; https://doi.org/10.1101/2022.10.12.511898

Gene markers (5):
- ZFHX3 (zinc finger homeobox 3)
- TFAP2B (transcription factor AP-2 beta)
- TAFA1 (TAFA chemokine like family member 1)
- GATA3 (GATA binding protein 3)
- GRIK1 (glutamate ionotropic receptor kainate type subunit 1)
